Organism: Schizosaccharomyces pombe
Source: Gene Ontology annotations
Aspect: biological process
Evidence codes: IEA electronic annotation; IMP mutant phenotype

Genes annotated directly (5):
- msh2 (DNA mismatch repair protein): involved in, IMP PMID:11333219; IEA
- pms1 (MutL family mismatch-repair protein Pms1): involved in, IMP PMID:11333219
- msh3 (DNA mismatch repair protein): involved in, IMP PMID:11333219
- exo1 (exonuclease I Exo1): involved in, IMP PMID:11333219
- msh6 (DNA mismatch repair protein): involved in, IMP PMID:11333219

Further genes annotated to more specific terms (8):
mrc1, nur1, reb1, rqh1, sap1, slx1, slx4, top3

GO term: maintenance of DNA repeat elements
Any process involved in sustaining the fidelity and copy number of DNA repeat elements.
Identifier: GO:0043570
Parent terms: is a DNA metabolic process; is a chromosome organization
Child terms with annotated genes: maintenance of rDNA (8)
